headpiece
Homo sapiens, Harmonizome dataset GeneRIF Biological Term Annotations

Set type: biological term
Association: gene-biological term associations from literature-supported statements describing functions of genes
Measurement: association by literature curation

Genes (14):
- AVIL (advillin)
- DMTN (dematin actin binding protein)
- HTT (huntingtin)
- ICAM1 (intercellular adhesion molecule 1)
- ICAM3 (intercellular adhesion molecule 3)
- ITGA5 (integrin subunit alpha 5)
- ITGAM (integrin subunit alpha M)
- ITGAX (integrin subunit alpha X)
- ITGB1 (integrin subunit beta 1)
- ITGB2 (integrin subunit beta 2)
- ITGB3 (integrin subunit beta 3)
- NFASC (neurofascin)
- PLAUR (plasminogen activator, urokinase receptor)
- SVIL (supervillin)
